Ticlopidine Metabolism Pathway
Homo sapiens, SMPDB, Enrichment Map gene sets

Identifier: SMP0000611

Genes (1):
- P2RY12 (purinergic receptor P2Y12)
